hypomyelinating leukodystrophy 26
Xenopus laevis, Alliance of Genome Resources disease annotations

A hypomyelinating leukodystrophy characterized by severe psychomotor delay, predominantly involving motor and expressive language development, cerebral and cerebellar atrophy, and corpus callosum hypoplasia that has material basis in homozygous mutation in the SLC35B2 gene on chromosome 6p21.

Identifier: DOID:0070403
Synonyms: Chondrodysplasia with hypomyelinating leukodystrophy; HLD26; Hypomyelinating leukodystrophy 26 with chondrodysplasia
Parent terms: is a autosomal recessive disease; is a hypomyelinating leukodystrophy; is a osteochondrodysplasia
Evidence codes: IEA electronic annotation

Associated genes (2):
- slc35b2.L (solute carrier family 35 member B2 L homolog): implicated via orthology, IEA based on SLC35B2 (Hsa)
- slc35b2.S (solute carrier family 35 member B2 S homolog): implicated via orthology, IEA based on SLC35B2 (Hsa)
